microRNA set: GO0050927 positive regulation of positive chemotaxis
Species: Homo sapiens
Database: miEAA, miRWalk GO mature

microRNAs (53):
hsa-miR-1-3p, hsa-miR-101-3p, hsa-miR-106a-5p, hsa-miR-106b-5p, hsa-miR-107, hsa-miR-124-3p, hsa-miR-125a-5p, hsa-miR-126-3p, hsa-miR-130b-3p, hsa-miR-133a-3p, hsa-miR-134-5p, hsa-miR-140-5p, hsa-miR-145-5p, hsa-miR-147a, hsa-miR-150-5p, hsa-miR-155-5p, hsa-miR-15a-5p, hsa-miR-15b-5p, hsa-miR-16-5p, hsa-miR-17-5p, hsa-miR-18a-5p, hsa-miR-193b-3p, hsa-miR-195-5p, hsa-miR-19b-1-5p, hsa-miR-200a-3p,
hsa-miR-200b-3p, hsa-miR-200c-3p, hsa-miR-205-5p, hsa-miR-20a-5p, hsa-miR-20b-5p, hsa-miR-21-5p, hsa-miR-26b-5p, hsa-miR-29b-3p, hsa-miR-29c-3p, hsa-miR-302d-3p, hsa-miR-330-3p, hsa-miR-335-5p, hsa-miR-34a-5p, hsa-miR-34b-3p, hsa-miR-34b-5p, hsa-miR-361-5p, hsa-miR-372-3p, hsa-miR-373-3p, hsa-miR-375-3p, hsa-miR-378a-3p, hsa-miR-383-5p, hsa-miR-424-5p, hsa-miR-503-5p, hsa-miR-504-5p, hsa-miR-520g-3p,
hsa-miR-520h, hsa-miR-9-5p, hsa-miR-93-5p
